Organism: Homo sapiens
Source: Enrichr library Rummagene signatures
Set type: gene sets mined from supplementary tables of open-access papers
Resource: https://rummagene.com/

Labelled down (323):
AASDHPPT, ABCA5, ABHD16A, ABITRAM, ADAM12, AEN, AGBL1, AHNAK, AHSA1, AKNA, ALCAM, AMMECR1L, AQP3, ARHGAP12, ASAH1, ASNS, ATF1, ATG10, ATL2, ATMIN, ATP5MC3, BCLAF1, BPNT1, BRI3BP, BRWD1,
BUB3, C8orf44-SGK3, CASP1, CASP2, CBLL1, CBLL2, CCDC68, CCNE1, CCT5, CD55, CDC23, CDC42, CDCA4, CDCA7L, CDCA8, CDK6, CDKN1A, CEBPB, CEMIP2, CHMP1B, CHST2, CIAO1, CKAP4, CLTRN, CMPK1,
CNKSR3, CNOT6, COPS7A, COQ10B, CORO1C, COX16, CPEB4, CREBZF, CTDSP2, CUL5, CXCR4, CYB5B, DAZAP1, DCN, DCP2, DDX55, DENND11, DEPTOR, DHX33, DIPK2A, DIXDC1, DNAJB1, DNASE2, DNHD1, DSE,
DSEL, EEF2K, EIF3J, EIF3M, ELL2, ENOX2, ESRRA, ETNK1, FAM168B, FAM241A, FAM91A1, FBXL17, FBXO33, FBXW2, FDXACB1, FEM1C, FERMT2, FKBP14, FLT3LG, FLVCR1, FRA10AC1, FTL, FYRD1, FZD1, FZD10,
FZD5, GALNT4, GCLC, GDF15, GFM1, GID8, GLCE, GLI2, GLTP, GRB2, HAL, HBS1L, HELZ, HEXIM1, HIPK1, HMGB3, HNRNPD, HSPA5, IGFBP1, IL13RA1, IMPA2, INTS14, ISG20L2, ITGB1, ITM2B,
ITPRIPL2, JDP2, KANK2, KCNH5, KDM7A, KIAA1143, KIFC3, KRR1, KRTAP20-2, LAPTM4A, LHFPL2, LPL, LRRC57, LRRC58, LRRC8B, LRRFIP2, LSM14A, LSM14B, LSM5, LY6K, MAL2, MARS2, MAU2, MED1, MEF2A,
MEF2D, MESP1, MIMS2, MKI67, MPZL2, MRPL10, MRPL18, MRPL39, MSRB3, MTMR9, MTR, MYD88, NCEH1, NDEL1, NEK7, NHEJ1, NIBAN1, NIPA2, NIPAL3, NNT, NR4A2, NSD1, NSMAF, NUCLEOLIN, NUP58,
NUP98, OSBPL8, PAN3, PAQR3, PBRM1, PCNA, PEDS1, PEDS1-UBE2V1, PGM2, PHC2, PHTF2, PIK3R3, PLAGL1, PLAUR, PLEKHF2, PLEKHG1, PLPP2, PMVK, PNISR, PNN, POC1B, POC1B-GALNT4, POLR1F, PPM1D, PPM1F,
PPP6C, PRDX1, PREP, PRKCI, PRKX, PRKY, PRP4K, PRSS23, PSAP, PTAR1, PTEN, PTER, PTGS2, PTP4A1, RAB22A, RAB28, RAD1, RAD21, RAP2B, RAPH1, RBM3, RETSAT, RHOU, RIC1, RIOX2,
RMND5A, RNF141, RNF166, RNF34, RPF2, RPRD1B, RPS27A, RPS6KB2, RPUSD2, RRBP1, RRM2, RRN3, RRN3P2, RSL1D1, SAP18, SAP30L, SCAF11, SDE2, SEC24A, SEC63, SERBP1, SERTAD1, SGK3, SHISA5, SHMT2,
SIK2, SLC16A9, SLC17A5, SLC19A2, SLC23A3, SLC25A14, SLC2A1, SLC30A1, SLC31A2, SLC35A5, SLC3A2, SLC7A11, SMAD5, SNX5, SPINK7, SPINT2, SRSF1, SRSF10, SRSF7, SRSF8, SSX2IP, STARD4, STARD7, STK35, STX12,
STX6, SUB1, SUMO2, SUSD6, SVIP, TAF1, TAF1D, TAF1L, TANC1, TBK1, TGM2, TGOLN2, TIPARP, TIPRL, TKT, TLNRD1, TMED10, TMEM167B, TMEM192, TMEM87A, TMPO, TMTC4, TNFAIP8, TOB1, TOMM20,
TOP1, TOR3A, TPD52, TRMT13, TRPV4, TVP23A, UBE2W, UHMK1, USP12, UTP11, UTY, VKORC1L1, VMA22, WIPI2, YRDC, ZBTB8A, ZFAND5, ZIC5, ZMAT3, ZNF202, ZNF516, ZNF644, ZNF706

Gene set: PMC7195802-12885 2020 6898 MOESM1 ESM.xlsx-Diff Data Down-Annotation
Study: PMC7195802
